# intrinsic apoptotic signaling pathway

Organism: Danio rerio
Source: Gene Ontology annotations
Aspect: biological process
Evidence codes: IBA biological aspect of ancestor; IEA electronic annotation; IMP mutant phenotype

The series of molecular signals in which an intracellular signal is conveyed to trigger the apoptotic death of a cell. The pathway starts with reception of an intracellular signal (e.g. DNA damage, endoplasmic reticulum stress, oxidative stress etc.), and ends when the execution phase of apoptosis is triggered. The intrinsic apoptotic signaling pathway is crucially regulated by permeabilization of the mitochondrial outer membrane (MOMP).

Genes annotated directly (2):
- coa8 (cytochrome c oxidase assembly factor 8): involved in, IEA
- tp53 (tumor protein p53): acts upstream of or within, IMP PMID:15529176; IMP PMID:18418056

Genes annotated directly: involved in, IBA (8):
- si:dkey-10c21.1 (si:dkey-10c21.1)
- ifi27.4 (interferon alpha inducible protein 27.4)
- ifi27.2 (interferon alpha inducible protein 27.2)
- ifi27.6 (interferon alpha inducible protein 27.6)
- ifi27.7 (interferon alpha inducible protein 27.7)
- ifi27.3 (interferon alpha inducible protein 27.3)
- pycard (PYD and CARD domain containing)
- ifi27.8 (interferon alpha inducible protein 27.8)

Further genes annotated to more specific terms (26):
- atf4a (activating transcription factor 4a)
- atm (ATM serine/threonine kinase)
- atr (ATR checkpoint kinase)
- bag6l (BCL2 associated athanogene 6, like)
- bcl2b (BCL2 apoptosis regulator b)
- bcl2l16 (BCL2 like 16)
- casp9 (caspase 9, apoptosis-related cysteine peptidase)
- chek1 (checkpoint kinase 1)
- ddit3 (DNA damage inducible transcript 3)
- diablob (diablo, IAP-binding mitochondrial protein b)
- hic1 (HIC ZBTB transcriptional repressor 1)
- jmy (junction mediating and regulatory protein, p53 cofactor)
- map3k5 (mitogen-activated protein kinase kinase kinase 5)
- phlda3 (pleckstrin homology-like domain, family A, member 3)
- ppp1r13ba (protein phosphatase 1, regulatory subunit 13Ba)
- ppp1r13bb (protein phosphatase 1, regulatory subunit 13Bb)
- prkdc (protein kinase, DNA-activated, catalytic subunit)
- tmem109 (transmembrane protein 109)
- tmem117 (transmembrane protein 117)
- toporsa (topoisomerase I binding, arginine/serine-rich a)
- toporsb (topoisomerase I binding, arginine/serine-rich b)
- tp53bp2b (tumor protein p53 binding protein, 2b)
- tp63 (tumor protein p63)
- uacaa (uveal autoantigen with coiled-coil domains and ankyrin repeats a)
- xrcc5 (X-ray repair complementing 5)
- znf385b (zinc finger protein 385B)

Identifier: GO:0097193
Synonyms: intrinsic apoptotic pathway; intrinsic apoptotic signalling pathway; mitochondrial-mediated apoptotic pathway
Parent terms: is a intracellular signal transduction; is a apoptotic signaling pathway
Child terms with annotated genes: intrinsic apoptotic signaling pathway in response to DNA damage (16); intrinsic apoptotic signaling pathway in response to oxidative stress (3); intrinsic apoptotic signaling pathway in response to endoplasmic reticulum stress (6); intrinsic apoptotic signaling pathway by p53 class mediator (10)
